microRNA set: Atp9b
Species: Mus musculus
Database: miEAA, miRTarBase mature

microRNAs (2):
- mmu-miR-15a-5p
- mmu-miR-181a-5p
